regulation of calcium import into the mitochondrion
Gallus gallus, Gene Ontology annotations

Any process that modulates the frequency, rate or extent of calcium import into the mitochondrion.

Identifier: GO:0110097
Parent terms: is a regulation of calcium ion transmembrane transport
Regulates: regulates calcium import into the mitochondrion
Aspect: biological process
Evidence codes: IEA electronic annotation

Genes annotated directly (3):
- AFG3L2 (AFG3 like matrix AAA peptidase subunit 2): involved in, IEA
- SPG7 (SPG7, paraplegin matrix AAA peptidase subunit): involved in, IEA
- PSEN2 (presenilin 2): involved in, IEA
